GO term: response to bacterium
Species: Saccharomyces cerevisiae S288C
Database: Gene Ontology annotations
Description: Any process that results in a change in state or activity of a cell or an organism (in terms of movement, secretion, enzyme production, gene expression, etc.) as a result of a stimulus from a bacterium.
Identifier: GO:0009617
Synonyms: response to bacteria
Parent terms: is a response to other organism
Aspect: biological process
Evidence codes: IEA electronic annotation

Genes annotated directly (1):
- RTN1 (Rtn1p): involved in, IEA
